# abnormal collagen level

Organism: Rattus norvegicus
Source: Rat Genome Database, Mammalian Phenotype annotations

abnormal level of the main structural protein of the various connective tissues in animals

Genes whose perturbation gives this phenotype (1):
- Lepr (leptin receptor): PMID:33568522

Further genes annotated to more specific terms (3):
Adamts16, Cd40, Cyp2j4

Identifier: MP:0020252
Parent terms: is a abnormal protein level
Child terms with annotated genes: increased collagen level (2); decreased collagen level (1)
